# MITOXANTRONE

Organism: Homo sapiens
Source: Enrichr library DGIdb Drug Targets 2024
Set type: protein targets of a drug or compound
Resource: https://dgidb.org/

Genes (40):
- ABCB1 (ATP binding cassette subfamily B member 1)
- ABCG2 (ATP binding cassette subfamily G member 2 (JR blood group))
- ARSA (arylsulfatase A)
- ATAD5 (ATPase family AAA domain containing 5)
- ATXN2 (ataxin 2)
- BAX (BCL2 associated X, apoptosis regulator)
- BCL2 (BCL2 apoptosis regulator)
- BLM (BLM RecQ like helicase)
- BRCA1 (BRCA1 DNA repair associated)
- CBX1 (chromobox 1)
- CYP3A4 (cytochrome P450 family 3 subfamily A member 4)
- DCK (deoxycytidine kinase)
- DNMT1 (DNA methyltransferase 1)
- EHMT2 (euchromatic histone lysine methyltransferase 2)
- GALNT14 (polypeptide N-acetylgalactosaminyltransferase 14)
- HTT (huntingtin)
- KDM4A (lysine demethylase 4A)
- MAPK1 (mitogen-activated protein kinase 1)
- MBNL1 (muscleblind like splicing regulator 1)
- MECP2 (methyl-CpG binding protein 2)
- MPHOSPH8 (M-phase phosphoprotein 8)
- NFKB1 (nuclear factor kappa B subunit 1)
- NSD2 (nuclear receptor binding SET domain protein 2)
- PIM1 (Pim-1 proto-oncogene, serine/threonine kinase)
- POLH (DNA polymerase eta)
- POLI (DNA polymerase iota)
- POLK (DNA polymerase kappa)
- RACGAP1 (Rac GTPase activating protein 1)
- RAD52 (RAD52 DNA repair protein)
- RECQL (RecQ like helicase)
- RGS4 (regulator of G protein signaling 4)
- RPSA (ribosomal protein SA)
- SLCO1B1 (solute carrier organic anion transporter family member 1B1)
- SMAD3 (SMAD family member 3)
- THPO (thrombopoietin)
- TOP2A (DNA topoisomerase II alpha)
- TP53 (tumor protein p53)
- UGT1A5 (UDP glucuronosyltransferase family 1 member A5)
- WRN (WRN RecQ like helicase)
- YES1 (YES proto-oncogene 1, Src family tyrosine kinase)
